NUP98
Homo sapiens, Harmonizome dataset Pathway Commons Protein-Protein Interactions

nucleoporin 98kDa. Signal-mediated nuclear import and export proceed through the nuclear pore complex (NPC), which is comprised of approximately 50 unique proteins collectively known as nucleoporins. The 98 kDa nucleoporin is generated through a biogenesis pathway that involves synthesis and proteolytic cleavage of a 186 kDa precursor protein. This cleavage results in the 98 kDa nucleoporin as well as a 96 kDa nucleoporin, both of which are localized to the nucleoplasmic side of the NPC. Rat studies show that the 98 kDa nucleoporin functions as one of several docking site nucleoporins of transport substrates. The human gene has been shown to fuse to several genes following chromosome translocations in acute myelogenous leukemia (AML) and T-cell acute lymphocytic leukemia (T-ALL). This gene is one of several genes located in the imprinted gene domain of 11p15.5, an important tumor-suppressor gene region. Alterations in this region have been associated with the Beckwith-Wiedemann syndrome, Wilms tumor, rhabdomyosarcoma, adrenocortical carcinoma, and lung, ovarian, and breast cancer. Alternative splicing of this gene results in several transcript variants; however, not all variants have been fully described. [provided by RefSeq, May 2010] (NCBI Entrez Gene Database, 4928)

Link: http://www.ncbi.nlm.nih.gov/gene/4928
Set type: interacting protein
Association: protein-protein associations from low-throughput or high-throughput protein-protein interaction data
Measurement: association by data aggregation

Genes (772):
ABCA1, ABCA9, ABCB1, ABL2, ABRA, ABRAXAS2, ACACA, ACACB, ACAD11, ACADS, ACIN1, ACTC1, ADAMTS20, ADD3, ADGRF5, ADNP, AFG3L2, AGGF1, AGK, AGO2, AGPAT1, AGPAT5, AGPS, AHCTF1, AHNAK,
AHNAK2, AHSA1, AIFM1, AIFM2, AIP, AJAP1, AKAP1, AKAP8, AKAP8L, ALB, ALPI, ALPK3, ALYREF, ANLN, AP4B1, APC, ARAF, ARFGAP1, ARFGEF2, ARG1, ARID4B, ARID5B, ARMC8, ATAD2, ATAD3A,
ATE1, ATG2B, ATM, ATP1A1, ATP2A2, ATP2A3, ATP5F1C, ATP5PO, ATP6V1D, AURKB, BABAM1, BABAM2, BAG2, BAHCC1, BAZ1B, BCLAF1, BDH1, BICRA, BPTF, BRCC3, BRD10, BRWD1, BUB1, BUB3, C4A,
CACNA1G, CAD, CALCOCO2, CALD1, CALU, CASKIN1, CAVIN3, CBFB, CCDC6, CCDC9, CCM2L, CCNB1, CCNB2, CCT2, CCT3, CCT4, CCT5, CCT8, CDC14B, CDC26, CDC37, CDC40, CDC42EP1, CDC73, CDK1,
CDK11A, CDK2, CDK4, CDK5RAP2, CDV3, CEBPZ, CENPF, CENPV, CEP170, CEP55, CFAP91, CFL1, CHAF1B, CHCHD3, CHM, CHORDC1, CHUK, CKAP4, CLASP1, CLEC11A, CLPB, CLSTN1, CNOT11, CNOT4, CNTN5,
COPS6, COPS8, CPNE3, CPSF1, CPSF2, CPSF3, CPT1A, CREBBP, CRKL, CROCC, CS, CSF1, CSMD2, CSNK2A1, CTBP1, CTNNA1, CTNNB1, CTR9, CTTN, CYBA, CYP2U1, DACT1, DCAF4, DDB1, DDX19B,
DDX20, DDX21, DDX24, DDX27, DDX41, DDX47, DDX51, DECR1, DENND3, DENND6B, DHCR7, DHX33, DHX38, DHX58, DHX9, DICER1, DIP2B, DIRAS2, DKC1, DNAH8, DNAJA1, DNAJA2, DNAJA3, DNAJB1, DNAJB11,
DNAJB12, DNAJB2, DNAJB6, DNAJC7, DNMT1, DNTTIP2, DOCK7, DOCK8, DPM1, DUSP15, DYNC1LI1, DYNLRB1, E2F3, EBNA1BP2, ECT2, EED, EEF1A1, EFTUD2, EHHADH, EIF4B, EIF4E, ELFN1, ENOX2, EP300, EP400,
EPC1, ERBIN, ERLIN2, ERP44, ESPL1, ETV3, ETV5, ETV6, EXOSC1, FAF1, FAF2, FAM117B, FANCM, FASTKD1, FBXO3, FBXO38, FBXO6, FER, FERMT3, FKBP4, FKBP5, FKBPL, FLNA, FN1, FOSL2,
FOXC2, FRMD6, FRMPD4, FZD10, FZR1, GABRR1, GCFC2, GCK, GCKR, GCN1, GEMIN2, GEMIN4, GEMIN5, GEMIN6, GEMIN7, GFPT1, GLMN, GMPS, GPAM, GPD2, GPR158, GRB7, GSK3B, GTF2I, GTF3C4,
GTPBP2, H1-1, H1-10, H2AC4, H2AZ1, H2BC14, H3-3A, H3C2, HADHA, HADHB, HCFC2, HDAC1, HDAC11, HDAC8, HEATR1, HELLS, HHIP, HIRA, HJURP, HK1, HLTF, HNF4A, HNRNPC, HNRNPM, HNRNPU,
HNRNPUL1, HOXA10, HOXB5, HSD17B12, HSD17B4, HSP90AA1, HSP90AB1, HSP90B1, HSPA2, HSPA4, HSPA4L, HSPA5, HSPA6, HSPA9, HSPB1, HSPH1, HUWE1, HYOU1, IGF2BP2, IGF2BP3, IK, IKBKB, IKBKG, IKZF1, IL16,
IL1B, IMMT, IMPA1, INSM1, INTS3, INTS5, INTS6, IPO5, IPO8, ITGAL, ITGB1, JUN, KALRN, KANK2, KARS1, KAT2A, KCNG3, KDM1A, KIAA0319, KIF12, KIF20B, KIF3A, KLF10, KMT2A, KPNA1,
KPNA2, KPNA3, KPNA4, KPNA5, KPNB1, KRT1, KRT14, KRT9, L3MBTL3, LBR, LBX2, LCN12, LGALS1, LGALS3BP, LGALS7B, LIMS1, LMNA, LOX, LRP1B, LRPPRC, LUZP1, MAGEB10, MAGED4, MAGI1, MAGOH,
MAIP1, MAP1A, MAP1B, MAP3K1, MAP3K5, MAP3K7, MAP7D1, MAST4, MATN4, MATR3, MAX, MCCC2, MCF2L2, MCM4, MCM5, MCM6, MCMBP, MCTP2, MDN1, MED12L, MFHAS1, MIB1, MIDEAS, MIOS, MLF2,
MME, MOB1A, MPST, MRGBP, MRPL14, MRTFA, MSH2, MSH6, MTRF1, MUC3A, MUC5AC, MYBBP1A, MYC, MYCBP2, MYO18A, MYO1B, MYO1C, MYO1D, MYO6, NAIP, NAT10, NAV3, NCAPG, NCBP1, NCBP2,
NCOR1, NCOR2, NDUFA10, NDUFS1, NEK6, NEK7, NEK9, NFIL3, NFX1, NOC2L, NOLC1, NOMO2, NOP2, NOP56, NOTCH3, NPC1L1, NPLOC4, NPM1, NPR1, NPTX2, NRDC, NUCLEOLIN, NUMA1, NUP107, NUP133,
NUP153, NUP155, NUP160, NUP188, NUP205, NUP214, NUP35, NUP37, NUP42, NUP43, NUP62, NUP85, NUP88, NUP93, NXF1, NXT1, OBI1, OBSCN, OCRL, OGT, OPHN1, OTUD4, PABIR2, PADI2, PAF1,
PALD1, PARP1, PARP11, PAXBP1, PCBP2, PCLO, PCMT1, PDCD11, PDHA2, PDLIM4, PDS5B, PES1, PFDN2, PGAP1, PGD, PHAX, PHF20, PHF6, PHIP, PITX2, PKM, PLA2G4A, PLEKHH1, PLOD2, PML,
PMM1, PNN, POLA1, POLA2, POLG, POLR2A, POLR2B, POLR3A, POLR3B, POLR3E, POLR3H, POM121, POP4, PPA2, PPAN, PPID, PPIL4, PPIP5K2, PPM1G, PPP2R3B, PPP5C, PPP6R1, PPP6R3, PREX2, PRG4,
PRIM1, PRIM2, PRKAR1B, PRKD2, PRKD3, PRKDC, PRPF6, PRR11, PRRC2A, PSMA3, PSMC1, PSMD2, PTBP1, PTTG1, QPCTL, QRICH2, RAB11FIP5, RAB13, RAD50, RAE1, RAF1, RAG1, RALGAPA1, RAN, RANBP2,
RAPGEF3, RB1, RBFA, RBFOX2, RBM10, RBM12B-AS1, RBM14, RBM22, RBM28, RBM34, RBM39, RBM8A, RBSN, RCC1, RCN1, RCN2, RCOR2, RFC1, RFX7, RHOT1, RHOT2, RIF1, RIMS2, RNPS1, RPAP3,
RPL26L1, RPP30, RPRD2, RPS16, RPS2, RPS21, RPS27L, RPS3, RRM1, RRP12, RRP1B, RUNX1, RUNX2, SACS, SAMD9L, SART1, SAXO6, SBNO2, SCD, SCML2, SDF4, SDHA, SEC11C, SEC13, SEC16A,
SEC61A1, SEH1L, SERPINH1, SETX, SF3A1, SF3A2, SF3A3, SF3B2, SFMBT1, SGO2, SH3GL3, SH3RF1, SHANK2, SHE, SHOC2, SIPA1L3, SIRT7, SKP1, SLBP, SLC16A3, SLC25A10, SLC25A3, SLC25A4, SLC25A42, SLC25A5,
SLC25A6, SLC27A4, SLC2A1, SMARCA1, SMARCA4, SMARCA5, SMC1A, SMC3, SMC4, SMC6, SMN2, SMPD4, SMTN, SMU1, SMYD3, SMYD4, SNRPB, SNRPD1, SNRPD2, SNRPD3, SNRPE, SNRPF, SNRPG, SNUPN, SNW1,
SNX19, SON, SP1, SPATA31H1, SQOR, SRP68, SRRM1, SRRM2, SRSF1, SRSF11, SRSF2, SRSF3, SRSF4, SRSF5, SRSF6, SRSF7, SRSF9, ST6GALNAC6, STAG1, STAG2, STT3A, STUB1, SUCLG1, SUCLG2, SUGT1,
SUMO1, SUMO2, SUMO3, SUN2, SVIL, SYNE1, SYNE2, TAF2, TARS2, TBL2, TCERG1, TCF7L2, TDG, TECR, TENM2, TEX2, TFIP11, TFRC, THRAP3, TJP1, TJP2, TMEM131L, TMEM33, TMPRSS11A, TNFRSF18,
TNPO1, TNPO2, TNR, TNS2, TNXB, TOMM34, TPH1, TPM3, TPM4, TPP1, TPR, TRABD2A, TRAK1, TRAP1, TRIM23, TRIM28, TRIP12, TRPM1, TRRAP, TTC27, TTC4, TTC9C, TTF2, TUBA1A, TUBA1C,
TUBA4A, TUBB, TUBB3, TUBB4A, TUBB4B, TUBB6, TUFM, TXN, U2AF1, U2AF2, UBA1, UBA52, UBC, UBR5, UBTF, UFD1, UNC45A, UPF1, UPF3B, UQCRFS1, USP10, USP14, USP19, USP36, USP48,
USP7, UTP14A, UTP18, UTP4, UTP6, WDFY3, WDR24, WDR26, WDR33, WDR36, WDR59, WDR74, WDR75, WIPF1, WRN, WRNIP1, XAB2, XKRX, XPO1, XRCC5, XRCC6, XYLT1, YAF2, YBX2, YBX3,
YLPM1, ZBED4, ZBTB18, ZBTB40, ZC3H11A, ZC3H18, ZC3H7B, ZFHX3, ZFR, ZMYM2, ZNF106, ZNF148, ZNF207, ZNF300, ZNF326, ZNF354B, ZNF541, ZNF586, ZNF703, ZNF740, ZSCAN2, ZZEF1
